Organism: Mus musculus
Source: Gene Ontology annotations
Aspect: biological process
Evidence codes: IBA biological aspect of ancestor; IDA direct assay; IEA electronic annotation; IGI genetic interaction; IMP mutant phenotype; ISO sequence orthology; ISS sequence or structural similarity

Genes annotated directly (30):
- Diaph3 (diaphanous related formin 3): acts upstream of or within, IMP PMID:18264091; IMP PMID:24239357
- Cnp (2',3'-cyclic nucleotide 3' phosphodiesterase): involved in, IDA (part of myelin maintenance) PMID:28076777
- Fmn2 (formin 2): acts upstream of or within, IMP PMID:23439682
- Eps8 (EGFR pathway substrate 8): acts upstream of or within, IGI with Baiap2 PMID:19208628 | involved in, IMP PMID:17115031; IDA PMID:20532239
- Bloc1s6 (biogenesis of lysosomal organelles complex-1, subunit 6, pallidin): acts upstream of or within, IMP PMID:19116644
- Espn (espin): acts upstream of or within, IDA PMID:10588661
- Pls1 (plastin 1 (I-isoform)): involved in, IEA; IBA
- Aif1 (allograft inflammatory factor 1): acts upstream of or within, IDA PMID:14756805 | involved in, ISS; IBA; IEA; ISO
- Ush1c (USH1 protein network component harmonin): acts upstream of or within, IDA PMID:12485990
- Fam107a (family with sequence similarity 107, member A): involved in, IMP PMID:21969592; IBA
- Gas7 (growth arrest specific 7): acts upstream of or within, IDA PMID:11795944
- Shroom1 (shroom family member 1): involved in, IDA PMID:16684770; IBA
- Fscn1 (fascin actin-bundling protein 1): acts upstream of or within, IDA PMID:17671164; IDA PMID:7738015 | involved in, IBA; ISO; IEA
- Triobp (TRIO and F-actin binding protein): acts upstream of or within, IDA (occurs in auditory hair cell) PMID:20510926
- Actn4 (actinin alpha 4): involved in, IDA PMID:15841212
- Myo1b (myosin IB): involved in, ISS; ISO
- Lima1 (LIM domain and actin binding 1): involved in, ISS; IBA; IEA; ISO
- Lcn10 (lipocalin 10): acts upstream of or within, IMP PMID:37392461
- Marcks (myristoylated alanine rich protein kinase C substrate): involved in, IDA PMID:15640140
- Ezr (ezrin): involved in, ISS; IEA; ISO
- Pcdh15 (protocadherin 15): acts upstream of or within, IMP (occurs in cochlear outer hair cell; occurs in cochlea; occurs in actin filament bundle of stereocilium) PMID:21427143
- Actn1 (actinin, alpha 1): involved in, IDA PMID:16043482
- Lcp1 (lymphocyte cytosolic protein 1): acts upstream of or within, IDA PMID:14756805 | involved in, IEA; IBA; ISO
- Abl2 (ABL proto-oncogene 2, non-receptor tyrosine kinase): acts upstream of or within, IDA PMID:11752434
- Pls3 (plastin 3 (T-isoform)): involved in, IEA; IBA
- Arpin (actin-related protein 2/3 complex inhibitor): acts upstream of or within, IMP PMID:39298260
- Swap70 (SWA-70 protein): involved in, IDA PMID:23921380
- Dmtn (dematin actin binding protein): involved in, ISS; ISO
- Baiap2 (brain-specific angiogenesis inhibitor 1-associated protein 2): acts upstream of or within, IGI with Eps8 PMID:19208628 | involved in, IMP PMID:17115031; IBA
- Dpysl3 (dihydropyrimidinase-like 3): involved in, ISS; ISO; IEA

Genes annotated directly: involved in, ISO (6):
Cald1 Myh10 Pawr Add1 Myh9 Lims1

Genes annotated directly: involved in, IEA; ISO (5):
Rhod, Coro1b, Ilk, Add2, Parva

Genes annotated directly: involved in, IBA (7):
- Aif1l (allograft inflammatory factor 1-like)
- Baiap2l1 (BAI1-associated protein 2-like 1)
- Baiap2l2 (BAI1-associated protein 2-like 2)
- Espnl (espin-like)
- Fscn2 (fascin actin-bundling protein 2)
- Fscn3 (fascin actin-bundling protein 3)
- Limd2 (LIM domain containing 2)

Shown not to apply (2):
- Dbnl (drebrin-like): acts upstream of or within, IDA PMID:10637315
- Shroom2 (shroom family member 2): involved in, IDA PMID:16684770

Further genes annotated to more specific terms (27):
- Pdxp (pyridoxal (pyridoxine, vitamin B6) phosphatase)
- Spire1 (spire type actin nucleation factor 1)
- Hsp90b1 (heat shock protein 90, beta (Grp94), member 1)
- Srf (serum response factor)
- Rock2 (Rho-associated coiled-coil containing protein kinase 2)
- Fam171a1 (family with sequence similarity 171, member A1)
- Spag6l (sperm associated antigen 6-like)
- Phactr1 (phosphatase and actin regulator 1)
- Pdlim1 (PDZ and LIM domain 1 (elfin))
- Myl9 (myosin, light polypeptide 9, regulatory)
- Zeb2 (zinc finger E-box binding homeobox 2)
- Eln (elastin)
- Zyx (zyxin)
- Arrb1 (arrestin, beta 1)
- Fhdc1 (FH2 domain containing 1)
- Spire2 (spire type actin nucleation factor 2)
- Sorbs1 (sorbin and SH3 domain containing 1)
- Src (src proto-oncogene, non-receptor tyrosine kinase)
- Ptk2b (PTK2 protein tyrosine kinase 2 beta)
- Rhoa (ras homolog family member A)
- Dnm2 (dynamin 2)
- Luzp1 (leucine zipper protein 1)
- Cul3 (cullin 3)
- Itgb5 (integrin beta 5)
- Fmn1 (formin 1)
- Kctd13 (potassium channel tetramerisation domain containing 13)
- Tnfaip1 (tumor necrosis factor, alpha-induced protein 1 (endothelial))

GO term: actin filament bundle assembly
The assembly of actin filament bundles; actin filaments are on the same axis but may be oriented with the same or opposite polarities and may be packed with different levels of tightness.
Identifier: GO:0051017
Parent terms: is a cellular component assembly; is a actin filament bundle organization
Child terms with annotated genes: contractile actin filament bundle assembly (22); parallel actin filament bundle assembly (8); actin rod assembly (2)
